COMMD9
Homo sapiens, Enrichr library BioPlex 2017

Set type: proteins that physically interact with the named protein or belong to its complex
Resource: http://bioplex.hms.harvard.edu/

Genes (12):
- AKR7A3 (aldo-keto reductase family 7 member A3)
- CCDC22 (CCC complex scaffolding subunit CCDC22)
- COMMD1 (copper metabolism domain containing 1)
- COMMD10 (COMM domain containing 10)
- COMMD2 (COMM domain containing 2)
- COMMD3 (COMM domain containing 3)
- COMMD4 (COMM domain containing 4)
- COMMD6 (COMM domain containing 6)
- COMMD8 (COMM domain containing 8)
- DENND10 (DENN domain containing 10)
- LYPD3 (LY6/PLAUR domain containing 3)
- VPS29 (VPS29 retromer complex component)
